GO0048193 golgi vesicle transport
Mus musculus, miEAA, miRWalk GO mature

microRNAs (8):
mmu-miR-136-5p mmu-miR-15a-5p mmu-miR-181a-5p mmu-miR-24-3p mmu-miR-297a-5p mmu-miR-34b-5p mmu-miR-7b-5p mmu-miR-9-5p
